Organism: Rattus norvegicus
Source: Alliance of Genome Resources disease annotations
Evidence codes: IEA electronic annotation

Associated genes (1):
- Gbf1 (golgi brefeldin A resistant guanine nucleotide exchange factor 1): implicated via orthology, IEA based on GBF1 (Hsa)

Disease: Charcot-Marie-Tooth disease dominant intermediate A
A Charcot-Marie-Tooth disease intermediate type that has material basis in variation in the region 10q24.1-q25.1.
Identifier: DOID:0110202
Synonyms: autosomal dominant intermediate Charcot-Marie-Tooth disease type A; axonal Charcot-Marie-Tooth disease, type 2GG; Charcot-Marie-Tooth neuropathy, dominant intermediate A; Charcot-Marie-Tooth neuropathy, type 2GG; CMT2GG; CMTDIA
Parent terms: is a Charcot-Marie-Tooth disease intermediate type; is a autosomal dominant disease
